Organism: Caenorhabditis elegans
Source: Alliance of Genome Resources disease annotations
Evidence codes: IEA electronic annotation

Associated genes (2):
- rhr-1 (Ammonium transporter AmtB-like domain-containing protein): implicated via orthology, IEA based on RHD (Hsa)
- rhr-2 (Ammonium transporter AmtB-like domain-containing protein): implicated via orthology, IEA based on RHD (Hsa)

Disease: Rh isoimmunization
Identifier: DOID:4175
Synonyms: maternal alloimmunization; pregnancy induced alloimmunization; Rh incompatibility affecting management of mother
Parent terms: is a blood group incompatibility; is a hematopoietic system disease
